# NCI-H28

Organism: Homo sapiens
Source: Harmonizome dataset COSMIC Cell Line Gene Mutation Profiles
Set type: cell line
Association: gene-cell line associations by mutation of gene in cell line
Measurement: gene mutation by data aggregation

disease: mesothelioma (pleura primary) (Cell Line Ontology, CLO_0008079)

Genes (468):
ITGB2, SAMD1, MAST3, TCOF1, SCAMP3, PPM1A, TTN, JUP, CNDP1, PARD3, NSUN5P2, SLITRK4, VHL, TRAPPC4, CCAR1, SNX13, DCDC1, DNAH14, GRM6, PTPN13, LPO, CEBPZ, FBN2, CELSR2, PYGL,
INPP5B, OR5H15, DGKB, TBCCD1, RRP1B, PCDHB5, MUC4, FBXO42, MSH3, MESP2, LRG1, SAMD9, ADGRA1, MCF2L, BSN, IPO4, NGDN, ZBED4, USP6NL, DSP, COL22A1, WAPL, OBSCN, VSIG4, CASZ1,
NID2, TRIM64C, CASP10, CASP8AP2, ACLY, ZNF208, ROBO2, CARF, TIMM8A, VEGFC, KRT33B, NOX1, WDFY4, ACBD7, F2RL1, TEP1, PDXDC1, SYT17, CTSA, HUS1, GTF3C4, STIM2, MDP1, ZNF716, PLXND1,
ATPAF2, ADAM9, GTPBP4, SIK1, SLFN13, HELZ2, ARAP3, EXO1, MYO1E, KRTAP5-2, FAM153CP, DKK2, CACNA1S, GSTA4, DDC, TNS1, CCDC12, ZNF507, SLC2A9, SVEP1, POLR3A, ANKZF1, BLTP3A, FBXL22, OR2F2,
UNC13A, EFCC1, ZNF107, MUC16, PRICKLE3, PPEF2, TDRD1, ZNF320, ZNF526, REST, OR1E2, ADAM29, DRC3, FASTKD3, TMPRSS11A, MYRIP, ADAMTS17, CEP295, KIAA0586, OTOG, FBXL14, BRAT1, A2M, BRCA2, FAM114A2,
DHX16, SPEG, ANXA13, VWF, ANO9, NTRK3, PCDH11Y, TRDMT1, PCDHB10, ARAP1, CARMIL2, TULP1, ZNF317, RBM19, KPNA5, ANKRD62, YTHDC2, LEMD2, ROBO1, PDE1B, ARHGAP32, CACNA1G, APOB, FSTL5, SLC38A1,
NAAA, TIAM2, NFIA, VCF2, CALCA, HLA-DRB1, OPRK1, CAPN11, ZNF99, KMT2C, MYO15A, CST9LP1, SMC2, MTM1, NDUFA6, OR2T4, ZFHX2, ROPN1B, OR2H2, PRKDC, NARS2, RING1, MYO3B, CRYGC, DNMT3A,
RAC1, PLA2G4E, DUT, TSPAN10, PALM, SGTA, MUM1, UBTF, PLEKHF1, NEIL3, CXCR4, PANX1, GRIPAP1, PLXNA4, MMS19, CCDC78, LAMB1, COL28A1, KPRP, MDN1, HIF1A, RRAGB, LDHAL6B, CIBAR1, H2BC8,
OR51B6, ARHGEF40, CSMD1, NISCH, EP400P1, POTEI, SYNGR1, BCORL1, ATM, KRT8P11, CLASP1, HERC1, ODAD2, OR8S1, MAN1B1, ZSCAN18, SCN1A, SLC25A48, FAM78A, RPAP3, VWA2, TIAM1, PI4KA, CASK, TCFL5,
KCTD3, KLC4, POLR1G, DNMT3L, ST3GAL3, CR1, HTR3D, RAI1, FOXO3, CAGE1, EPHA7, FMN1, JCHAIN, ULK1, GNB1L, ADAMTSL2, COBL, TPO, NWD1, SLFN11, TBC1D17, TMF1, UNC45A, XPO5, KCNK10,
STAB1, FAM234B, ZNF273, GBA2, PLIN4, ABCA7, NCOR1, AK9, RPL29P12, KMT2E, WDR3, POLR1C, OR10S1, SRSF7, SPAG17, CATSPERB, NNT, UGT3A1, TPPP, FAM184A, CDKN2AIP, PGM2L1, SEZ6, ANKRD36C, KIRREL2,
DGKI, IL10RA, CHST12, ARB2A, SAP130, GSN, NTN4, GYG1, ASB10, DISC1, FTH1, FYB1, KDR, NPIPB15, COL6A6, PELO, MPND, CPS1, POLR1E, TMC6, SLC25A26, KRTAP4-9, RFPL3, POTEH, SLC35B1,
CCDC169, CPT1A, MAN2C1, LCP2, MUC2, CTCFL, STK10, COL4A4, CNTN6, SUSD2, KRT76, DYNC1H1, EPHB6, KLK14, HPS5, KDM2B, COQ8B, AVL9, PODXL, BAAT, TMTC1, TENM1, GATA6, NFE2L1, DNAJC28,
ITGA5, TENM4, ZDHHC3, FBXL15, PCCA, LIG3, UNC119B, CSNK1G1, ARHGEF10L, HEPH, SLC5A1, LIPA, FOLR3, INO80E, CLDN24, GPR137, DIAPH3, ANKS6, MC4R, SMARCD2, CFAP184, KIAA0319L, ATP1B4, KRTAP4-7, VPS13C,
UBE2S, NOTCH4, TUBGCP2, ATXN3, PKDREJ, POM121, ACTL6B, ZNF417, ARMC9, OR7A2P, MYBPC3, LAMC3, OR52I2, FGD2, DLL1, SCARA5, KDM6B, FLG, SDK2, RAD1, TBL3, MND1, NUP88, ATG16L1, RAD51AP1,
PCDHB14, SPRR1A, CCDC144NL, DBNDD2, TBATA, H2BC6, USP19, OSGIN1, BAP1, SIN3B, ABCB9, FGF10, SLC6A4, ZNF30, XRRA1, TNFSF12, ZNF844, PGC, GOLGA8G, PCDHGA7, TGFBR2, CCDC18, EEFSEC, LRP1B, KATNIP,
SPECC1, MRPL3, IDO2, FAM227A, COL8A2, NCAPD2, CXXC5, SLC4A11, WDR59, UNC5B, SH3GLB1, ATP6V1A, GPR55, TMEM186, RSPO2, CHIC2, RHBDD3, LRRTM3, HKDC1, ZNF234, CD5, MUC12, TSPOAP1, COL27A1, CCDC144CP,
CAMSAP2, COPB2, PPP1R3D, ALPP, GALC, JARID2, RPL8, ZFYVE27, CPAMD8, SPRED3, CACNA1C, GLYCTK, ASXL2, TAS1R1, KPNA2, G6PC1, GLG1, ANKS1B, SPIDR, PPL, PCM1, TULP4, NCDN, RSPH1, PKN1,
TOM1L2, SLC43A3, PHF21B, DYNC1I2, ETAA1, PLCL1, TNFSF12-TNFSF13, CAPS2, DOCK6, VSNL1, RNGTT, XIRP2, KIAA1671, FRMPD3, MEI1, MAG, MAP9, GOLGB1
